Relations of Homo sapiens HDAC2 in MSigDB transcription factor motif sets, through Pathway Commons

HDAC2 has its expression controlled by LEF1; TCF3.